Term: ICD10:G969
Species: Homo sapiens
Database: DISEASES (Jensen lab), knowledge channel; confidence from 1 to 5

Genes annotated directly (10):
- CTSD (cathepsin D): confidence 4, AmyCo; UniProtKB-KW
- SOD1 (superoxide dismutase 1): confidence 4, AmyCo; UniProtKB-KW | confidence 5, MedlinePlus
- APP (amyloid beta precursor protein): confidence 4, AmyCo; UniProtKB-KW | confidence 5, MedlinePlus
- APOE (apolipoprotein E): confidence 4, AmyCo; UniProtKB-KW | confidence 5, MedlinePlus
- PRNP (prion protein (Kanno blood group)): confidence 4, AmyCo | confidence 5, MedlinePlus
- SNCA (synuclein alpha): confidence 4, AmyCo; UniProtKB-KW | confidence 5, MedlinePlus
- HTT (huntingtin): confidence 4, AmyCo; UniProtKB-KW | confidence 5, MedlinePlus
- YWHAG (tyrosine 3-monooxygenase/tryptophan 5-monooxygenase activation protein gamma): confidence 4, AmyCo; UniProtKB-KW
- SNCAIP (synuclein alpha interacting protein): confidence 4, AmyCo; UniProtKB-KW
- MAPT (microtubule associated protein tau): confidence 4, AmyCo; UniProtKB-KW | confidence 5, MedlinePlus

Genes annotated directly: confidence 4, UniProtKB-KW (606):
AARS1 AARS2 ABCA2 ABCA7 ABHD16A ACBD5 ACBD6 ACER3 ACO2 ACTB ACTL6B ADAM10 ADAM22 ADPRS ADRA2B ADSL AFG2A AFG2B AFG3L2 AGO1 AGTPBP1 AIFM1 AIMP2 ALDH18A1 ALG14
AMFR ANO10 ANO3 ANXA11 AOPEP AP2M1 AP3B2 AP4B1 AP4E1 AP4M1 AP4S1 AP5Z1 APLP1 ARFGEF1 ARHGEF9 ARL6IP1 ARSA ARSB ARV1 ASCC1 ATG5 ATG7 ATIC ATP11A ATP1A1
ATP2A2 ATP2B3 ATP5MC3 ATP6AP2 ATP6V0A1 ATP6V0C ATP6V1A ATP7A ATXN10 ATXN7 ATXN7-2 B4GALNT1 BAG3 BCAP31 BCKDK BEAN1 BORCS8 CACNA1B CACNA1C CACNA1D CACNA1E CACNA1G CACNA2D1 CACNA2D2 CAD
CADM3 CAPN1 CAPRIN1 CASR CCDC88A CCDC88C CCNF CDK19 CDK5 CELF2 CERS1 CFAP276 CHCHD2 CHD5 CHKA CHP1 CILK1 CIZ1 CLCN3 CLCN6 CLDN11 CLN3 CLN5 CLN6 CLN8
CLPB CNNM2 CNP CNPY3 CNR1 CNTN2 CNTNAP2 COA7 COASY COL6A3 COQ4 COQ7 COQ8A COX6A1 CPA6 CPLX1 CPSF3 CPT1C CRAT CRELD1 CSNK2B CTSF CUL3 CUX2 CWF19L1
CYFIP2 CYLD CYP2U1 DAB1 DAGLA DALRD3 DAO DBN1 DCAF8 DCX DDHD1 DDHD2 DEAF1 DEGS1 DENND5A DHDDS DHTKD1 DIAPH1 DLL1 DMXL2 DNAJB2 DNAJC13 DNAJC3 DNAJC5 DNAJC6
DNM2 DOCK7 DPP6 DRD5 DST DSTYK DTYMK ECHS1 EEF1A2 EEF2 EEFSEC EGR2 EIF2AK2 EIF2S3 EIF4G1 ELOVL4 ELOVL5 ELP1 ELP3 EMC1 EMILIN1 EML1 ENTPD1 EPRS1 ERLIN1
ERLIN2 EXOC2 EXOC7 EXOC8 EXOSC1 EXOSC8 EXOSC9 EXT2 FAR1 FARS2 FARSB FAT2 FBLN5 FBP2 FBXO28 FBXO7 FDXR FGD4 FGF12 FGF13 FGGY FICD FITM2 FLVCR1 FOLR1
FRRS1L FTH1 FZR1 GABBR2 GABRA2 GABRA3 GABRA5 GABRB2 GAD1 GAL GALC GAN GBA2 GBF1 GCSH GDAP1 GDAP2 GIGYF2 GJB1 GLS GLUL GNAI1 GNAL GNAO1 GNB4
GON7 GOSR2 GOT2 GRIA2 GRID2 GRIK2 GRIN1 GRIN2A GRIN2B GRIN2D GRM1 GRM7 GSK3A GSK3B GSX2 GUF1 HACE1 HARS1 HCN2 HCN4 HDAC4 HEXA HEXB HID1 HIKESHI
HIP1 HK1 HNRNPU HPCA HPDL HSD17B10 HSPD1 HTRA2 HYCC1 IBA57 IER3IP1 INF2 IREB2 IRF2BPL ITM2B ITPR1 ITPR3 JAG1 KCNA2 KCNA4 KCNC1 KCNC2 KCNC3 KCND2 KCND3
KCNH1 KCNH5 KCNJ10 KCNK4 KCNMA1 KCNN2 KCNT2 KCTD17 KCTD7 KIDINS220 KIF1A KIF1B KIF1C KIF5A KLC2 KMT2B KPNA3 LAGE3 LETM1 LITAF LMNA LMNB2 LNPK LRP12 LRSAM1
MAG MAL MARCHF6 MARS1 MARS2 MAST3 MATR3-2 MBP MDH2 MECR MED11 MED25 MEF2C MFN2 MFSD8 MME MORC2 MPV17 MT-ND1 MT-ND2 MT-ND4 MT-ND6 MTHFS MTMR2 MTOR
MTPAP MTRFR NACC1 NAGA NAGLU NALCN NAPB NARS1 NAXD NAXE NBEA NCDN NDRG1 NECAP1 NEFL NEK1 NEUROD2 NFU1 NGF NHLRC2 NIPA1 NKX6-2 NOTCH2NLA NOTCH2NLC NPTX1
NR4A2 NRROS NSF NSRP1 NT5C2 NTRK2 NUP107 NUP133 NUP54 OPA1 OSGEP OTUD6B OXR1 P4HTM PACS2 PAK1 PARS2 PCDH12 PCDH19 PCLO PCNA PCYT2 PDK3 PDXK PDYN
PHF21A PHF6 PI4K2A PI4KA PIGB PIGF PIGH PIGK PIGN PIGP PIGQ PIGS PIGT PIGU PITRM1 PLD3 PLEKHG2 PLEKHG5 PLPBP PMP2 PMP22 PMPCA PMPCB PNPLA6 PNPO
PNPT1 POLG POLR1A POLR1C POLR3K PPFIBP1 PPP2R2B PPP3CA PPP5C PPT1 PRDM12 PRDM8 PRDX3 PRICKLE2 PRKCG PRPS1 PRUNE1 PRX PSAP PTPA PTPN23 PTRHD1 PUM1 PYCR2 RAB10
RAB32 RAB39B RAB7A RALGPS2 RAPGEF2 RARS1 RBMX REEP2 REPS1 RETREG1 RHOBTB2 RNF13 RNF170 RNF2 RNF220 ROGDI RORA RORB RTN2 RTN4IP1 RUBCN SAMD12 SAMD9L SARS1 SBF1
SBF2 SCAF4 SCN11A SCN3A SCYL1 SDHA SELENOI SEMA6B SETD1A SETD1B SGCE SH3TC2 SHQ1 SIK1 SIRT2 SLC12A1 SLC13A5 SLC18A2 SLC1A2 SLC1A4 SLC25A46 SLC30A10 SLC31A1 SLC32A1 SLC33A1
SLC35A2 SLC35A3 SLC35B2 SLC38A3 SLC39A14 SLC44A1 SLC45A1 SLC5A6 SLC5A7 SLC6A1 SLC7A6OS SLC9A1 SLC9A6 SMPD1 SNF8 SNIP1 SNX14 SORL1 SPAST SPG21 SPTAN1 SPTBN2 SPTLC1 SPTLC2 SPTSSA
SRPX2 ST3GAL3 ST3GAL5 STUB1 SUMF1 SUOX SURF1 SV2A SYN1 SYNJ1 SYT14 SZT2 TANGO2 TBCD TBCE TBCE-2 TBP TCF4 TCP1 TDP1 TDP2 TFG TGM6 THAP11 THG1L
TIA1 TIAM1 TIMM50 TIMM8A TM2D3 TMEM106B TMEM151A TMEM163 TMEM175 TMEM222 TMEM230 TMEM240 TMEM63A TMEM63C TMX2 TNRC6A TOE1 TOR1A TP53RK TPP1 TPRKB TRAK1 TRAPPC10 TRAPPC2L TRAPPC6B
TREM2 TREX1 TRIM2 TRIP4 TRPC3 TRPM3 TRPV4 TSC1 TSC2 TSPOAP1 TTBK2 TUBB4A TUBGCP2 TWNK TXN2 UBA5 UBAP1 UBQLN4 UBTF UFM1 UFSP2 UGDH UGP2 UNC5C UNC80
UQCRC1 USP25 USP7 VAC14 VAMP1 VARS1 VPS11 VPS13C VPS13D VPS16 VPS37A VPS41 VPS50 VPS53 VWA3B WARS1 WARS2 WASF1 WDR4 WDR45B WDR73 WNK1 YARS1 YEATS2 YIPF5
YRDC ZEB2 ZFHX3 ZFYVE27 ZNF526 ZNHIT3

Genes annotated directly: confidence 5, MedlinePlus | confidence 4, UniProtKB-KW (173):
ATL1, ATXN1, GRN, ASAH1, TSEN54, PSEN2, CACNB4, SMC1A, C9orf72, UCHL1, OPTN, CHCHD10, C19orf12, SCN9A, SERPINI1, GBA1, SCN8A, BSCL2, SLC2A1, STXBP1, HSPB3, SLC6A3, CHRNA2, POLR3A, COQ2,
BRAT1, PRICKLE1, ZFYVE26, SCARB2, PFN1, STX1B, NOP56, POLR3B, AIMP1, EFHC1, ITPA, GABRD, TRPM7, PRRT2, MATR3, SCN1A, TBK1, FA2H, THAP1, AMPD2, NEFH, IGHMBP2, PRKN, KCNQ3, CHRNB2,
CYP7B1, GARS1, CACNA1H, EIF2B1, ATP1A2, FGF14, LMNB1, KCNB1, RARS2, GABRG2, QARS1, GABRA1, SPG7, TECPR2, BICD2, PSEN1, LRRK2, SQSTM1, GJC2, SETX, GABRB3, PRKRA, ALG13, ALS2, DNM1,
ATXN3, GCH1, VAPB, CLCN2, PIK3R5, DCTN1, PLA2G6, SPART, ATP1A3, TARDBP, FBXO38, HSPB1, PANK2, TAF1, PNKD, CHMP2B, CACNA1A, CSTB, KCNT1, AR, PIGA, HSPB8, NHLRC1, VPS13A, SCN1B,
APTX, GABRB1, ATM, FTL, EIF2B4, SLC12A6, REEP1, UBQLN2, PINK1, SMN1, PLCB1, UBA1, KARS1, PRPH, ARX, WWOX, SEPSECS, TSEN34, CHRNA4, NPRL3, VCP, LGI1, XRCC1, TBC1D24, SPG11,
CHMP1A, DEPDC5, FMR1, TSEN2, EIF2B5, ATP13A2, EIF2B2, HNRNPA1, EIF2B3, WASHC5, VRK1, PNKP, CSF1R, VPS35, FIG4, SLC12A5, NPRL2, ALDH7A1, FUS, SYNE1, SLC25A22, SMN2, WDR45, PARK7, TUBA4A,
ATN1, ANG, RELN, TH, KCNQ2, ASPA, CDKL5, SPR, CLP1, PLP1, ATXN2, EPM2A, L1CAM, SCN2A, PHACTR1, ERBB4, GFAP, EXOSC3, CHD2, HCN1, SIGMAR1, DYNC1H1, SACS

Genes annotated directly: confidence 5, MedlinePlus (95):
ABCD1, ADGRG1, AHI1, ALG3, ARL13B, ASTN2, B9D1, B9D2, BTBD9, C2CD3, CABP4, CARF, CC2D2A, CCM2, CEP104, CEP120, CEP290, CEP41, CFDP1, COL4A1, CPLANE1, CRH, CSPP1, CYP27B1, DCC,
FOXC1, FOXG1, FXN, HEPACAM, HLA-DRB1, HPSE2, IFT172, IGSF9B, IL2RA, IL7R, INPP5E, IRAG1, JRK, KATNIP, KCNA1, KCNK5, KIAA0586, KIF7, KRIT1, MAP2K5, MECP2, MEF2D, MEIS1, MICAL1, MKS1,
MLC1, MPPED2, NOTCH3, NPHP1, NRP1, NTN1, OFD1, PDCD10, PDE6D, PLCE1, POC1B, PRDM16, PTPRD, RAD51, RANBP2, RNASET2, RNF213, RPGRIP1L, SKOR1, SLC19A3, SLC1A3, SLC24A3, SLC52A2, SLC52A3, SMARCA4,
SMARCB1, SUGCT, TCTN1, TCTN2, TCTN3, TMEM107, TMEM138, TMEM216, TMEM231, TMEM237, TMEM67, TNFRSF1A, TOX3, TTC21B, TUBB2B, XK, YAP1, ZIC1, ZIC4, ZNF423

Genes annotated directly: confidence 4, AmyCo (17):
A2M, CLU, YWHAQ, YWHAE, CST3, SERPINA3, C3, YWHAZ, C1QC, IL6, C1QA, CTSB, APCS, HSPG2, MAP1B, C1QB, AGRN
